Organism: Homo sapiens
Source: Rat Genome Database disease ontology annotations
Evidence codes: IAGP association of genotype and phenotype

Genes annotated directly (1):
- MT-TL1 (mitochondrially encoded tRNA leucine 1 (UUA/G)): IAGP from ClinVar PMID:10799437

Disease: Cyclic Vomiting Syndrome
Identifier: DOID:9001580
Synonyms: cyclical vomiting; cyclical vomiting syndrome; familial cyclic vomiting syndrome; periodic vomiting
Parent terms: is a syndrome; is a Vomiting
